Citrullinemia
Homo sapiens, Enrichr library DisGeNET

Set type: genes associated with a disease
Resource: https://www.disgenet.org

Genes (11):
- AAVS1 (adeno-associated virus integration site 1)
- ASS1 (argininosuccinate synthase 1)
- GPD2 (glycerol-3-phosphate dehydrogenase 2)
- OTC (ornithine transcarbamylase)
- PPARA (peroxisome proliferator activated receptor alpha)
- PRMT7 (protein arginine methyltransferase 7)
- SLC25A12 (solute carrier family 25 member 12)
- SLC25A13 (solute carrier family 25 member 13)
- SLC25A33 (solute carrier family 25 member 33)
- SLC25A37 (solute carrier family 25 member 37)
- SPINK1 (serine peptidase inhibitor Kazal type 1)
